# PMC10119310-41598 2023 33059 MOESM4 ESM.xlsx-KEGG-geneset-MAP2K4 MAP2K4

Organism: Homo sapiens
Source: Enrichr library Rummagene kinases
Set type: gene sets mined from supplementary tables of open-access papers
Resource: https://rummagene.com/

Genes (180):
IFNA2 ALDH3A1 CYP2C18 HAO2 POLD4 ELK1 GRK3 IFNA8 TUBB3 IFNG MTMR6 PLCB4 IDO1 GLCE SLC2A1 F3 IGF2R GCNT3 PPP3R2 DNTT EPN2 MT-CYB TYMP PRKY IFNA7
CYP4A22 PIKFYVE PLA2G4B RPA1 ALOX15 PTGIS KLRD1 PGD CCND1 ASL CREB3L1 DNMT3B ADH1B IFNA13 CCL2 FADS2 CACNG1 ST3GAL2 XRN2 IGF1 GLUD1 FGF5 ACAT2 GGT6 IFNA5
FADS1 GSTT2 IFNA6 RPS10 ROCK1 CACNG8 RAF1 OR2T33 THBS4 INS ALPL STX11 CDO1 CHAT ITGA4 ALDH2 AGT PPP3CC ZMAT3 ABL1 FCER1G MTMR7 PFKL PLA2G3 EPX
IFNA1 TJP2 POLR2I ACOX2 LDHC PLOD1 HAL PRKCA CD28 IFNA14 HSPG2 HSD17B7 ADCY6 IFNA4 ATP5PO FDPS BIRC3 HYAL1 AMDHD2 TPI1 PLPP3 SEMA4A FUT1 HSD17B10 RPS6KA5
TSHR MAP2K2 SIPA1 ALDH1B1 BHLHA15 SRP19 IFNA16 MTHFD2L CA3 TJP3 GSTT2B PRKCG OXTR CRY2 CALM1 OR2T8 SDS MTOR C5 BAD TRPM5 UGDH FARSA PAK4 MGAM
PANK4 LSM6 LEF1 IFNA17 RPN2 PLA2G6 STON1 PRKX ADRB3 ITGA9 TALDO1 NT5M CD8A OR2T12 PDHA2 SOCS5 MDH1 CDA BLM NOD1 CYP4A11 H2AC25 TNF CTBP1 MIOX
TYMS IFNA21 CD34 SUOX MBD4 POLR1D ST3GAL1 PPP3R1 LRP2 BCAT1 PIGH CHSY1 STON1-GTF2A1L ABCA5 ADH1C JMJD7-PLA2G4B FUCA1 GLUD2 RRAS2 FBP1 NOTCH1 CCS MSH3 POMP IFNA10
PML EIF4G3 ADH1A CPOX TNFSF8

Study: PMC10119310
